Organism: Macaca mulatta
Source: Gene Ontology annotations
Aspect: biological process
Evidence codes: IBA biological aspect of ancestor; IEA electronic annotation

Genes annotated directly (1):
- PARK7 (Parkinsonism associated deglycase): involved in, IEA

Genes annotated directly: involved in, IBA (13):
A0A5F8A118, LOC708874, MT2A, MT1X, MT1F, MT1E, MT4, LOC709619, LOC709712, A0A5F8A269, MT3, LOC709273, LOC709451

Further genes annotated to more specific terms (1):
- ATP7B

GO term: detoxification of copper ion
Any process that reduces or removes the toxicity of copper ion. These include transport of copper away from sensitive areas and to compartments or complexes whose purpose is sequestration of copper ion.
Identifier: GO:0010273
Parent terms: is a detoxification of inorganic compound; part of stress response to copper ion
Child terms with annotated genes: cellular detoxification of copper ion (1)
